# tube fusion (GO:0035146)

Organism: Drosophila melanogaster
Source: FlyEnrichr library GO Biological Process 2018
Set type: genes annotated to a Gene Ontology biological process

Genes (21):
ago, arm, caps, dnd, dpp, dysf, ed, esg, foi, form3, gammaCOP, heca, mbo, pyd, Sec5, shg, shot, stac, trn, ttk, wg
